Organism: Xenopus tropicalis
Source: Gene Ontology annotations
Aspect: biological process
Evidence codes: IEA electronic annotation

Genes annotated directly (1):
- tarbp2 (TARBP2 subunit of RISC loading complex): acts upstream of or within, IEA

GO term: regulation of siRNA processing
Any process that modulates the frequency, rate or extent of siRNA processing.
Identifier: GO:0070921
Synonyms: regulation of chromatin silencing by small RNA, production of siRNA; regulation of production of siRNA involved in chromatin silencing by small RNA; regulation of production of siRNA involved in RNA interference; regulation of RNA interference, production of siRNA
Parent terms: is a regulation of regulatory ncRNA processing
Regulates: regulates siRNA processing
